Gene set: DG(18:1n7/0:0/20:4n6)
Species: Homo sapiens
Database: Harmonizome dataset HMDB Metabolites of Enzymes
Link: http://www.hmdb.ca/metabolites/HMDB56187
Set type: metabolite
Association: protein-metabolite associations by manual literature curation
Measurement: association by literature curation

Genes (108):
GMIP, DEF8, UNC13C, CEL, PNLIPRP2, ROCK1, PLPP2, PLPP1, RASGRP2, CDIPT, PRKCH, CHPT1, CDS1, RASSF1, LIPE, PRKD3, DGKG, AWAT1, ARHGAP45, DGKA, LIPG, PLCB3, PLCB1, AGK, SLC27A1,
CDS2, CDC42BPA, PRKD2, PNLIPRP3, CIT, PLCD1, PRKCI, VAV2, LIPC, PLCH1, MYO9B, DGKQ, DAGLB, DGAT2, KSR1, PNPLA4, PLCD3, PRKCD, STAC3, DGKB, RAF1, CDC42BPG, DAGLA, PLEKHM1, CDC42BPB,
DGKK, PNLIP, SGMS1, PLCG2, PRKCB, ROCK2, DGKD, PLCB2, AWAT2, ARHGEF28, PLCH2, UNC13B, VAV3, PRKCA, MOGAT3, PLCD4, PRKCZ, LIPF, TRPC3, TRPC7, TRPC6, PLCG1, KSR2, PLCB4, UNC13A,
PRKD1, DGAT2L6, DGKE, DGKI, PLEKHM3, ARHGAP29, PNPLA3, PNLIPRP1, SGMS2, PLPP3, PGS1, BRAF, PITPNM1, AKAP13, RAPGEF2, TNS2, RASGRP4, DGAT1, PRKCE, LPL, PCYT1A, PNPLA2, PLCZ1, PRKCQ, PRKCG,
GAL3ST1, RASGRP1, DGKH, MOGAT2, ARAF, ARHGEF2, PLCE1, MOGAT1
